# tangential migration from the subventricular zone to the olfactory bulb

Organism: Homo sapiens
Source: Gene Ontology annotations
Aspect: biological process
Evidence codes: IEA electronic annotation; IMP mutant phenotype

The migration of cells in the telencephalon from the subventricular zone to the olfactory bulb in which cells move orthogonally to the direction of radial migration and do not use radial glial cell processes as substrates for migration.

Genes annotated directly (2):
- LRRK2 (leucine rich repeat kinase 2): involved in, IMP PMID:21168496
- OGDH (oxoglutarate dehydrogenase): involved in, IEA

Further genes annotated to more specific terms (2):
- SLIT2 (slit guidance ligand 2)
- ROBO1 (roundabout guidance receptor 1)

Identifier: GO:0022028
Synonyms: rostral migratory stream migration
Parent terms: is a telencephalon cell migration; part of olfactory bulb development
Child terms with annotated genes: postnatal olfactory bulb interneuron migration (2)
